Disease: Neurosyphilis
Species: Homo sapiens
Database: Rat Genome Database disease ontology annotations
Description: Infections of the central nervous system caused by TREPONEMA PALLIDUM which present with a variety of clinical syndromes. The initial phase of infection usually causes a mild or asymptomatic meningeal reaction. The meningovascular form may present acutely as BRAIN INFARCTION. The infection may also remain subclinical for several years. Late syndromes include general paresis; TABES DORSALIS; meningeal syphilis; syphilitic OPTIC ATROPHY; and spinal syphilis. General paresis is characterized by progressive DEMENTIA; DYSARTHRIA; TREMOR; MYOCLONUS; SEIZURES; and Argyll-Robertson pupils. (Adams et al., Principles of Neurology, 6th ed, pp722-8)
Identifier: DOID:9001414
Synonyms: central nervous system syphilis; General Paralyses; General Paralysis; General Pareses; General Paresis; General Paresis of the Insane
Parent terms: is a syphilis; is a Central Nervous System Bacterial Infections
Evidence codes: IEP expression pattern

Genes annotated directly (3):
- CXCL8 (C-X-C motif chemokine ligand 8): treatment, IEP PMID:27650493
- NEFL (neurofilament light chain): disease progression, IEP PMID:32117023
- TREM2 (triggering receptor expressed on myeloid cells 2): disease progression, IEP PMID:32117023
